GO term: vascular associated smooth muscle contraction
Species: Rattus norvegicus
Database: Gene Ontology annotations
Description: A process, occurring in the vascular tissue, whereby actin/myosin complex activity generates force through ATP hydrolysis resulting in a change in smooth muscle geometry. This process is always coupled to chemo-mechanical energy conversion.
Identifier: GO:0014829
Synonyms: vascular smooth muscle contraction
Parent terms: is a smooth muscle contraction; is a vasoconstriction
Child terms with annotated genes: artery smooth muscle contraction (13); vein smooth muscle contraction (4)
Aspect: biological process
Evidence codes: IMP mutant phenotype; ISO sequence orthology; ISS sequence or structural similarity

Genes annotated directly (5):
- Myl9 (myosin light chain 9): involved in, ISS; ISO
- Comp (cartilage oligomeric matrix protein): acts upstream of or within, ISO
- Rap1gds1 (Rap1 GTPase-GDP dissociation stimulator 1): involved in, IMP PMID:18348285
- Slc8a1 (solute carrier family 8 member A1): involved in, ISO
- Acta2 (actin alpha 2, smooth muscle): acts upstream of or within, ISO

Further genes annotated to more specific terms (15):
- Agt (angiotensinogen)
- Bbs2 (Bardet-Biedl syndrome 2)
- Cacna1g (calcium voltage-gated channel subunit alpha1 G)
- Cd38 (CD38 molecule)
- Edn1 (endothelin 1)
- Edn2 (endothelin 2)
- Edn3 (endothelin 3)
- Ednra (endothelin receptor type A)
- Ednrb (endothelin receptor type B)
- Fam3a (FAM3 metabolism regulating signaling molecule A)
- Grip2 (glutamate receptor interacting protein 2)
- Htr2a (5-hydroxytryptamine receptor 2A)
- Mkks (MKKS centrosomal shuttling protein)
- Scnn1b (sodium channel epithelial 1 subunit beta)
- Smpd3 (sphingomyelin phosphodiesterase 3)
